Life stage: L4.2 larva Ce
Species: Caenorhabditis elegans
Database: WormBase development annotations
Description: The third sub-stage of the L4 larva. All vulval cells complete migration. vulA, vulC, and vulD undergo cell fusion. The vulval lumen has widened and a prominent kink has formed between vulC and vulD. The uterine lumen has not started to form. At 20 Centigrade: 36.8 hours after hatching, 2.8 hours from the L3-to-L4 molt.
Identifier: WBls:0000685
Parent terms: is a occurrent; is a C. elegans life stage occurring during L4 larval stage; part of L4 larva Ce

Genes expressed at this stage (3):
- let-4 (Leucine-rich repeat-containing protein let-4): WBPaper00060366
- nhr-23 (Nuclear hormone receptor family member nhr-23): WBPaper00065319
- nhr-85 (Nuclear hormone receptor family member nhr-85): WBPaper00066094

Genes expressed at this stage: WBPaper00046933 (6):
best-13 cdh-3 ceh-2 egl-17 egl-26 egl-38
